# gliogenesis

Organism: Sus scrofa
Source: Gene Ontology annotations
Aspect: biological process
Evidence codes: IBA biological aspect of ancestor; IEA electronic annotation

The process that results in the generation of glial cells. This includes the production of glial progenitors and their differentiation into mature glia.

Genes annotated directly (4):
- CDK6 (cyclin dependent kinase 6): involved in, IEA
- GCM2 (glial cells missing transcription factor 2): involved in, IBA
- GCM1 (glial cells missing transcription factor 1): involved in, IBA
- METTL14 (methyltransferase 14, N6-adenosine-methyltransferase non-catalytic subunit): involved in, IEA

Further genes annotated to more specific terms (84):
A0A8W4FNH7 ADGRG6 AGER APP ARHGEF10 AZU1 B4GALT5 B4GALT6 C1QA C5AR1 CCL2 CCL3L1 CDH2 CLU CNTF CNTN1 CNTNAP1 CSF1 CSF1R CSPG5 CUL4B DAB2IP DLL1 DTX1 EGR2
EIF2B2 EIF2B5 ERBB2 ERBB3 FA2H FGF10 GPM6B GPR157 HES5 IFNG IL34 LAMB1 LGI4 MAG MAP2K1 MAPK3 MDK METRN MMP24 MXRA8 NDRG1 NF2 NFIB NR3C1 NRROS
NTRK2 OLIG1 OLIG2 PALS1 PI4KA PRICKLE1 PRX PSEN1 PTPRZ1 QKI RAF1 RHOA RTN4 S100A9 SHH SIRT2 SLC8A3 SOD1 SOX10 SOX11 SOX4 SOX9 SRGAP2 STAT3 SUN1
TENM4 TGFB1 TGFB2 TNFRSF1A TPPP TREM2 VPS54 VTN ZMIZ1

Identifier: GO:0042063
Synonyms: glial cell generation
Parent terms: is a neurogenesis
Child terms with annotated genes: glial cell migration (10); glial cell differentiation (70); glial cell proliferation (8); glial cell growth (1)
